InterPro Domains 2019
Organism: Saccharomyces cerevisiae
Source: YeastEnrichr
Each entry lists genes whose proteins contain a domain or belong to a family.

PUF6, PUF3, PUF2, MPT5, PUF4, JSN1 (Pumilio homology domain)
SRY1, THR4, SDL1, TRP5, CYS4, CHA1, ILV1 (Pyridoxal-phosphate dependent enzyme)
THI21, THI20, THI22, BUD16, BUD17 (Pyridoxamine kinase/Phosphomethylpyrimidine kinase)
PYC2, PYC1, LEU4, LYS20, LYS21, LEU9 (Pyruvate carboxyltransferase)
PES4, MUD2, PUB1, PAB1, PET54, RIM4, MOT2 (RNA recognition motif domain, eukaryote)
RIB2, IMP3, RPS9B, RPS9A, RPS4A, NAM9, RPS4B, PUS9 (RNA-binding S4 domain)
PRP22, RRP5, RPB7, DIS3, SUI2 (RNA-binding domain, S1)
LTE1, CDC25, SDC25, BEM2, BUD5 (Ras guanine-nucleotide exchange factors catalytic domain)
LTE1, CDC25, SDC25, BEM2, BUD5 (Ras-like guanine nucleotide exchange factor, N-terminal)
SMC1, SMC4, SMC5, SMC2, SMC3 (RecF/RecN/SMC, N-terminal)
AI1, TY3B-G, AI2, TY3B-I, EST2 (Reverse transcriptase domain)
PRS3, PRS2, PRS5, PRS4, PRS1 (Ribose-phosphate pyrophosphokinase, N-terminal domain)
RPL30, RPS12, SNU13, RPL8B, RPL8A, NHP2 (Ribosomal protein L7Ae/L30e/S12e/Gadd45)
PRP22, RRP5, RPB7, DIS3, SUI2 (S1 domain)
INP53, SAC1, INP52, FIG4, INP51 (SAC domain)
ISW1, SNT1, RSC8, ISW2, SWI3, ADA2, SNT2 (SANT domain)
THO1, AIM34, RAD18, SIZ1, NFI1 (SAP domain)
SEC7, SYT1, YEL1, GEA1, GEA2 (Sec7 domain)
YPS6, BAR1, MKC7, YPS1, YPS3 (Secreted aspartic endopeptidase)
CDC10, CDC11, CDC12, SHS1, SPR3, SPR28, CDC3 (Septin-type guanine nucleotide-binding (G) domain)
SIR1, YRF1-1, YRF1-5, YRF1-3, YRF1-8, YRF1-7, YRF1-6 (Sir1, ORC-binding domain)
SIR2, HST1, HST3, HST2, HST4 (Sirtuin family, catalytic core domain)
NYV1, SEC22, YKT6, SNC1, SNC2 (Synaptobrevin)
MMM1, TCB3, TCB2, TCB1, MDM34, MDM12 (Synaptotagmin-like mitochondrial-lipid-binding domain)
AOS1, UBA4, UBA3, UBA2, TCD2, UBA1, TCD1, ATG7 (THIF-type NAD/FAD binding fold)
PDC5, PDC6, PDC1, ARO10, THI3, ILV2 (Thiamine pyrophosphate enzyme, C-terminal TPP-binding)
PDC5, PDC6, PDC1, ARO10, THI3, ILV2 (Thiamine pyrophosphate enzyme, N-terminal TPP-binding domain)
PDC5, PDC6, PDC1, ARO10, THI3, ILV2 (Thiamine pyrophosphate enzyme, central domain)
TIM10, TIM9, TIM8, TIM12, TIM13 (Tim10-like)
MBP1, PHD1, XBP1, SOK2, SWI4 (Transcription regulator HTH, APSES-type DNA-binding domain)
HBS1, SUP35, TEF2, TEF1, TUF1 (Translation elongation factor EFTu/EF1A, C-terminal)
PTP2, PTP1, PTP3, CDC14, MSG5, SDP1, PPS1, YVH1 (Tyrosine specific protein phosphatases domain)
UBX3, UBX2, SHP1, UBX7, UBX6, UBX5, UBX4 (UBX domain)
CUE3, CUE2, CUE1, DEF1, VPS9, DON1, CUE5, CUE4 (Ubiquitin system component CUE)
RUP1, DSK2, RAD23, UBP14, DDI1, EDE1, GTS1 (Ubiquitin-associated domain)
YSP2, LAM4, LAM1, SIP3, LAM6, LAM5 (VASt domain)
RSP5, PRP40, URN1, SET2, ESS1, WWM1 (WW domain)
EXO1, YEN1, RAD2, RAD27, DIN7, MKT1 (XPG N-terminal)
EXO1, YEN1, RAD2, RAD27, DIN7, MKT1 (XPG-I domain)
PIB1, FAB1, VPS27, PIB2, PEP7 (Zinc finger, FYVE-related)
